Gene list: regulation of nuclear cell cycle dna replication
Species: Homo sapiens
Database: Harmonizome dataset GO Biological Process Annotations 2015
Description: Any process that modulates the frequency, rate or extent of The DNA-dependent DNA replication that occurs in the nucleus of eukaryotic organisms as part of the cell cycle. (Gene Ontology, GO_0033262)
Link: http://amigo.geneontology.org/amigo/term/GO:0033262
Set type: biological process

Genes (11):
ATRX, CDC7, CDT1, CHEK2, DBF4B, ILKAP, INO80, TERF1, TERF2, TIPIN, WIZ
